# cholesterol ester storage disease

Organism: Rattus norvegicus
Source: Rat Genome Database disease ontology annotations
Evidence codes: IMP mutant phenotype; ISO sequence orthology

A lysosomal acid lipase deficiency characterized by onset in childhood or later of progressive accumulation of cholesteryl esters and triglycerides primarily in the liver and spleen.

Genes annotated directly (4):
- Lipa (lipase A, lysosomal acid type): ISO from OMIM; ISO from ClinVar PMID:11441129; ISO from CTD PMID:24295952; 1 more
- Tspo (translocator protein): IMP PMID:29074640
- Tspo<em1Vpl>: IMP PMID:29074640
- Tspo<em2Vpl>: IMP PMID:29074640

Identifier: DOID:14502
Synonyms: cholesteryl ester storage disease; partial cholesterol ester hydrolase deficiency; partial LAL deficiency; partial LIPA deficiency; partial lysosomal acid lipase deficiency
Parent terms: is a lysosomal acid lipase deficiency
